Organism: Mus musculus
Source: miEAA, miRWalk GO mature

microRNAs (17):
mmu-miR-17-5p, mmu-miR-149-5p, mmu-miR-103-3p, mmu-miR-324-3p, mmu-miR-301b-3p, mmu-miR-34b-5p, mmu-miR-181a-5p, mmu-miR-7b-5p, mmu-miR-15a-5p, mmu-miR-1a-3p, mmu-miR-541-5p, mmu-miR-758-3p, mmu-miR-223-3p, mmu-miR-9-5p, mmu-miR-137-3p, mmu-miR-128-3p, mmu-miR-24-3p

microRNA set: GO0032320 positive regulation of ras gtpase activity
